Organism: Homo sapiens
Source: Rat Genome Database disease ontology annotations
Evidence codes: EXP inferred from experiment; IAGP association of genotype and phenotype; ISS sequence or structural similarity

Genes annotated directly (1):
- CACNA1C (calcium voltage-gated channel subunit alpha1 C): EXP from CTD PMID:15454078; IAGP from ClinVar; IAGP from OMIM; 13 more

Disease: Timothy syndrome
A syndrome characterized by cardiac, hand/foot, facial, and neurodevelopmental features that has material basis in heterozygous mutation in the CACNA1C gene on chromosome 12p13.33. The two forms are type 1 (classic) and type 2, a rare form that has material basis in mutations in a transcript variant of the CACNA1C gene.
Identifier: DOID:0060173
Synonyms: long QT syndrome with syndactyly; TS
Parent terms: is a autosomal dominant disease; is a syndactyly; is a autistic disorder; is a long QT syndrome
